Structure: primitive streak
Species: Mus musculus
Database: Alliance of Genome Resources curated wild-type expression
Identifier: EMAPA:16072
Parent terms: part of embryo
Child terms with annotated genes: node (172)
Aspect: anatomical structure

Genes expressed here (250):
- Acvr1b: (TS11, RNA in situ) PMID:9512518
- Adh7: (TS12, RNA in situ) PMID:8621625; (TS11, RNA in situ) PMID:9097025; 3 more
- Aggf1: (TS09, RNA in situ) PMID:14613977
- Aldh1a1: (TS11, RNA in situ) PMID:9097025; (TS13, RNA in situ) PMID:9097025
- Aldh1a2: (TS11, RNA in situ) PMID:9106168
- Apcdd1: (TS11, RNA in situ) PMID:15465500
- Apln: (TS09, RNA in situ) PMID:19574549; (TS10, RNA in situ) PMID:19574549
- Aplnr: (TS10, RNA in situ) PMID:19574549; (TS09, RNA in situ) PMID:19574549
- Arg1: (TS11, RNA in situ) PMID:18973680
- Arid1a: (TS11, RNA in situ) PMID:21647563
- Axin2 (axin 2): (TS11, RNA in situ) PMID:21554866; (TS13, RNA in situ) PMID:18045842
- Bbc3: (TS10, immunohistochemistry) PMID:38489392
- Bmi1: (TS13, RNA in situ) PMID:25922517; (TS11, RNA in situ) PMID:25922517
- Bmp4: (TS09, RNA in situ) PMID:7657163; (TS13, RNA in situ) PMID:7657163; 5 more
- Bmp7: (TS10, RNA in situ) PMID:9006062; (TS11, RNA in situ) PMID:9006062; 5 more
- Bmper: (TS12, RNA in situ) PMID:14516682
- Bpifb1: (TS12, RNA in situ) PMID:14745963; (TS13, RNA in situ) PMID:14745963
- Ca3: (TS11, RNA in situ) PMID:22008794
- Capsl: (TS12, RNA in situ) PMID:14613977
- Ccnd1: (TS12, RNA in situ) PMID:9603423
- Ccnd2: (TS12, RNA in situ) PMID:9603423; (TS09, RNA in situ) PMID:9603423; 3 more
- Cdh1: (TS10, immunohistochemistry) PMID:39415005; (TS11, immunohistochemistry) PMID:22669107; 2 more
- Cdh2: (TS11, immunohistochemistry) PMID:23521771
- Cdh6: (TS12, RNA in situ) PMID:18234175
- Cdk12: (TS11, RNA in situ) PMID:24999027
- Cdk13 (cyclin dependent kinase 13): (TS11, RNA in situ) PMID:24999027
- Cdkn1a: (TS13, RNA in situ) PMID:22241836
- Cdx1: (TS12, RNA in situ) PMID:19539783; (TS12, RNA in situ) PMID:11335109; 7 more
- Cdx2: (TS11, RT-PCR) PMID:20081188; (TS10, knock-in reporter) PMID:22814996; 1 more
- Cdx4: (TS12, immunohistochemistry) PMID:7902125; (TS10, immunohistochemistry) PMID:7902125; 1 more
- Celsr1 (cadherin, EGF LAG seven-pass G-type receptor 1): (TS10, RNA in situ) PMID:9858697; (TS11, RNA in situ) PMID:9858697; 4 more
- Celsr2: (TS12, RNA in situ) PMID:17937400
- Celsr3: (TS12, RNA in situ) PMID:17937400
- Cfc1 (cryptic, EGF-CFC family member 1): (TS10, RNA in situ) PMID:9053319
- Chrd: (TS11, RNA in situ) PMID:10373301; (TS10, RNA in situ) PMID:9600941; 1 more
- Chst15: (TS10, RNA in situ) PMID:17051481
- Cited1: (TS13, RNA in situ) PMID:9533950; (TS14, RNA in situ) PMID:9533950; 2 more
- Cnih1: (TS11, RT-PCR) PMID:10022955
- Cnih2: (TS11, RT-PCR) PMID:10022955
- Cobl: (TS13, knock-in reporter) PMID:7586755
- Crabp2: (TS12, RNA in situ) PMID:8075432
- Cripto: (TS11, RNA in situ) PMID:28839193; (TS11, RNA in situ) PMID:7916676; 7 more
- Cthrc1: (TS13, RNA in situ) PMID:18606138
- Ctnnb1 (catenin beta 1): (TS10, immunohistochemistry) PMID:11703922
- Cyp26a1: (TS09, RNA in situ) PMID:9250660; (TS10, RNA in situ) PMID:9250660; 1 more
- Daam2: (TS13, RNA in situ) PMID:15533824
- Dact1: (TS10, RNA in situ) PMID:16278878; (TS12, RNA in situ) PMID:16278878
- Dand5: (TS12, RNA in situ) PMID:24801048; (TS12, RNA in situ) PMID:12361961; 1 more
- Dixdc1: (TS12, RNA in situ) PMID:16378754
- Dll1: (TS12, RNA in situ) PMID:24801048; (TS13, RNA in situ) PMID:10330372; 3 more
- Dll3: (TS10, RNA in situ) PMID:9272948; (TS13, RNA in situ) PMID:9272948
- Dppa3: (TS11, immunohistochemistry) PMID:22019303; (TS12, immunohistochemistry) PMID:22019303
- Dtl: (TS10, immunohistochemistry) PMID:35711069
- Dusp6: (TS11, RNA in situ) PMID:11960712; (TS11, RNA in situ) PMID:12128234; 1 more
- Dvl2: (TS12, RNA in situ) PMID:8887313
- Dvl3: (TS11, RNA in situ) PMID:8922524
- Efna1: (TS12, RNA in situ) PMID:8903354; (TS11, RNA in situ) PMID:16466970
- Eftud2: (TS11, RNA in situ) PMID:31276534
- Elof1: (TS11, knock-in reporter) PMID:31276560
- En1: (TS14, RT-PCR) PMID:7482350; (TS14, immunohistochemistry) PMID:7482350
- En2: (TS14, immunohistochemistry) PMID:7482350
- Eomes: (TS11, immunohistochemistry) PMID:29884675; (TS10, immunohistochemistry) PMID:33420489; 23 more
- Epb41l5: (TS11, immunohistochemistry) PMID:17507402
- Epha1: (TS11, RNA in situ) PMID:16466970; (TS13, immunohistochemistry) PMID:35299237; 3 more
- Epha2: (TS10, RNA in situ) PMID:7918100; (TS09, immunohistochemistry) PMID:8183555; 3 more
- Epha4: (TS14, RNA in situ) PMID:10330372
- Epo: (TS13, RNA in situ) PMID:9108390; (TS10, immunohistochemistry)
- Epor: (TS10, immunohistochemistry)
- Eras: (TS11, RNA in situ) PMID:26269429; (TS11, RT-PCR) PMID:26269429; 1 more
- Esrp1: (TS11, RNA in situ) PMID:23233200
- Ets2 (Ets proto-oncogene 2, transcription factor): (TS12, RNA in situ) PMID:12128217; (TS13, RNA in situ) PMID:12128217
- Etv4: (TS13, RNA in situ) PMID:11578874
- Etv5: (TS11, RNA in situ) PMID:11578874; (TS12, RNA in situ) PMID:11578874
- Evx1: (TS12, RNA in situ) PMID:1349539; (TS11, RNA in situ) PMID:7579515; 12 more
- Fabp7 (fatty acid binding protein 7, brain): (TS11, RNA in situ) PMID:18973680
- Fgf15 (fibroblast growth factor 15): (TS12, RNA in situ) PMID:15081372
- Fgf17 (fibroblast growth factor 17): (TS12, RNA in situ) PMID:9651520; (TS11, RNA in situ) PMID:9651520; 1 more
- Fgf3: (TS10, RNA in situ) PMID:11566864; (TS11, RNA in situ) PMID:7684245; 3 more
- Fgf4: (TS13, RNA in situ) PMID:7684245; (TS09, RNA in situ) PMID:1618140; 9 more
- Fgf5: (TS10, RNA in situ) PMID:1794311; (TS11, RNA in situ) PMID:8026341
- Fgf8: (TS11, RT-PCR) PMID:9013630; (TS14, RNA in situ) PMID:7980556; 40 more
- Fgf9: (TS13, RNA in situ) PMID:10474167
- Fgfr1: (TS11, RNA in situ) PMID:1321062; (TS11, RNA in situ) PMID:8026341
- Fn1: (TS10, RNA in situ) PMID:26845241
- Foxa1: (TS13, RNA in situ) PMID:8187630; (TS12, RNA in situ) PMID:8187630; 1 more
- Foxa2: (TS10, immunohistochemistry) PMID:39251590; (TS10, immunohistochemistry) PMID:9226455; 35 more
- Foxb1: (TS11, RNA in situ) PMID:8861101
- Foxc1: (TS12, RNA in situ) PMID:8375339
- Foxf1: (TS12, RNA in situ) PMID:11124112; (TS12, RNA in situ) PMID:12361961
- Foxf2: (TS13, RNA in situ) PMID:14745957
- Frzb: (TS11, RNA in situ) PMID:9671940; (TS11, RNA in situ) PMID:9178261; 2 more
- Fst: (TS12, RNA in situ) PMID:7600958; (TS13, RNA in situ) PMID:7600958; 5 more
- Fzd10: (TS11, RNA in situ) PMID:17576136; (TS10, RNA in situ) PMID:17576136
- Fzd8 (frizzled class receptor 8): (TS10, RNA in situ) PMID:15261835; (TS09, RNA in situ) PMID:15261835
- Gadd45a: (TS11, RNA in situ) PMID:21843656
- Gadd45b: (TS13, RNA in situ) PMID:21843656
- Gal (galanin and GMAP prepropeptide): (TS11, RNA in situ) PMID:18973680; (TS11, RNA in situ) PMID:18773496
- Gas1: (TS09, RNA in situ) PMID:11231094
- Gata3: (TS11, RT-PCR) PMID:20081188
- Gata6: (TS10, immunohistochemistry) PMID:28298438
- Gbx1: (TS11, RNA in situ) PMID:12799077
- Gbx2: (TS13, RNA in situ) PMID:9247335; (TS12, RNA in situ) PMID:11412024; 2 more
- Gdf1: (TS13, RNA in situ) PMID:11071769; (TS12, RNA in situ) PMID:24801048
- Glis3: (TS12, RNA in situ) PMID:14500813
- Gmnn: (TS11, RNA in situ) PMID:22335560
- Gpc3: (TS11, RNA in situ) PMID:17107664
- Gpc4: (TS13, RNA in situ) PMID:17107664
- Gpc6 (glypican 6): (TS11, RNA in situ) PMID:17107664
- Gpx4: (TS11, RNA in situ) PMID:16684775
- Gsc (goosecoid homeobox): (TS10, RNA in situ) PMID:10431240; (TS10, RNA in situ) PMID:9431803; 18 more
- Gtf2ird1 (general transcription factor II I repeat domain-containing 1): (TS13, immunohistochemistry) PMID:12971990
- Hes1: (TS14, RNA in situ) PMID:9152013; (TS12, RNA in situ) PMID:8892234
- Hes5: (TS14, RNA in situ) PMID:10330372; (TS13, RNA in situ) PMID:10330372; 1 more
- Hgf: (TS09, RNA in situ) PMID:8631159; (TS10, RNA in situ) PMID:8631159
- Hhex: (TS10, RNA in situ) PMID:9389666
- Hmgb1: (TS13, RNA in situ) PMID:8180479
- Hnrnpu: (TS09, RNA in situ) PMID:14613977; (TS11, RNA in situ) PMID:14613977
- Hoxa1 (homeobox A1): (TS12, RNA in situ) PMID:1693558; (TS11, RNA in situ) PMID:1673098; 1 more
- Hoxa3: (TS11, RNA in situ) PMID:2879244; (TS13, RNA in situ) PMID:7912569; 1 more
- Hoxa4: (TS13, RNA in situ) PMID:7912569
- Hoxb1: (TS10, RNA in situ) PMID:12835396; (TS13, RNA in situ) PMID:1983472; 6 more
- Hoxb6: (TS13, RNA in situ) PMID:9108390
- Hoxb7: (TS13, RNA in situ) PMID:1983116; (TS11, RNA in situ) PMID:8096483
- Hoxb8: (TS11, RNA in situ) PMID:12835396; (TS11, RNA in situ) PMID:8096483; 1 more
- Hoxc6: (TS13, RNA in situ) PMID:7912569
- Hoxd1: (TS14, knock-in reporter) PMID:11511348; (TS12, knock-in reporter) PMID:11511348; 1 more
- Hoxd4: (TS13, RNA in situ) PMID:7912569
- Ifitm3 (interferon induced transmembrane protein 3): (TS10, immunohistochemistry) PMID:23639725; (TS14, immunohistochemistry) PMID:23639725; 4 more
- Igdcc3: (TS12, RNA in situ) PMID:16881056
- Il17rd: (TS12, RNA in situ) PMID:11960706; (TS09, RNA in situ) PMID:11960706
- Itpr1: (TS11, RNA in situ) PMID:9986730; (TS09, RNA in situ) PMID:9986730
- Jade1: (TS14, knock-in reporter) PMID:14612400; (TS11, knock-in reporter) PMID:14612400
- Kat6a: (TS13, RNA in situ) PMID:25922517; (TS11, RNA in situ) PMID:25922517
- Katnb1: (TS09, knock-in reporter) PMID:28791777
- Kazn: (TS11, immunohistochemistry) PMID:16086310
- Kctd11: (TS11, RNA in situ) PMID:12186855; (TS13, RNA in situ) PMID:12186855
- Kdm7a: (TS13, RNA in situ) PMID:33257809
- Kdr (kinase insert domain protein receptor): (TS11, RNA in situ) PMID:8565836; (TS10, RNA in situ) PMID:7768172; 1 more
- Klf5: (TS10, knock-in reporter) PMID:18983969; (TS13, RNA in situ) PMID:24475213; 2 more
- Lef1: (TS12, RNA in situ) PMID:10021340
- Lefty1: (TS10, RNA in situ) PMID:8610011; (TS09, RNA in situ) PMID:8610011
- Lefty2: (TS09, RNA in situ) PMID:10985852; (TS09, RNA in situ) PMID:18781635; 2 more
- Lemd3: (TS12, RNA in situ) PMID:18697220
- Lfng: (TS10, RNA in situ) PMID:12441287; (TS13, RNA in situ) PMID:18045842
- Lhx1: (TS10, RNA in situ) PMID:7904966; (TS10, RNA in situ) PMID:14502576; 20 more
- Lix1: (TS12, RNA in situ) PMID:12638132; (TS13, RNA in situ) PMID:12638132
- Lmbrd1: (TS11, RNA in situ) PMID:27061115
- Lmo2: (TS13, RNA in situ) PMID:24475213
- Mapk1: (TS09, immunohistochemistry) PMID:28919206
- Mapk3: (TS09, immunohistochemistry) PMID:28919206
- Mcc: (TS11, RNA in situ) PMID:22016184; (TS10, RNA in situ) PMID:22016184; 3 more
- Meis2: (TS10, RNA in situ) PMID:11412024
- Mesp1: (TS11, knock-in reporter) PMID:33199445; (TS09, knock-in reporter) PMID:33199445; 7 more
- Met: (TS09, RNA in situ) PMID:8631159; (TS10, RNA in situ) PMID:8631159
- Mgst1: (TS11, RNA in situ) PMID:18973680
- Mixl1: (TS12, RNA in situ) PMID:11084649; (TS12, RNA in situ) PMID:10495285; 16 more
- Msgn1: (TS11, RNA in situ) PMID:22546692
- Msx1: (TS13, RNA in situ) PMID:7915533; (TS13, RNA in situ) PMID:9142497; 2 more
- Nanog (Nanog homeobox): (TS11, immunohistochemistry) PMID:15582778
- Nck1: (TS13, knock-in reporter) PMID:12808099
- Nck2: (TS13, knock-in reporter) PMID:12808099
- Nkx1-2: (TS13, RNA in situ) PMID:30201686; (TS13, RNA in situ) PMID:7669696; 6 more
- Nodal: (TS11, knock-in reporter) PMID:11311163; (TS11, knock-in reporter) PMID:8610012; 20 more
- Notch1: (TS11, RNA in situ) PMID:12441287; (TS10, RNA in situ) PMID:1426644
- Notch2: (TS13, knock-in reporter) PMID:10393120
- Noto: (TS12, RNA in situ) PMID:15533813
- Notum: (TS11, RNA in situ) PMID:24475213; (TS13, RNA in situ) PMID:24475213
- Nrarp: (TS13, RNA in situ) PMID:19268448
- Ociad1: (TS12, RNA in situ) PMID:12889067; (TS09, immunohistochemistry) PMID:12889067
- Otx2: (TS09, RNA in situ) PMID:11566865; (TS09, RNA in situ) PMID:10985852; 3 more
- Pax2: (TS13, RNA in situ) PMID:11133159
- Phlda2: (TS11, RNA in situ) PMID:12141432
- Pim1: (TS11, RNA in situ) PMID:18973680
- Pkdcc: (TS09, RNA in situ) PMID:21553379; (TS09, RNA in situ) PMID:19097194
- Platr4: (TS09, RNA in situ) PMID:36347239
- Porcn (porcupine O-acyltransferase): (TS09, RNA in situ) PMID:21554866; (TS11, RNA in situ) PMID:21554866
- Pou5f1: (TS11, RNA in situ) PMID:28682643; (TS11, RNA in situ) PMID:24131634; 9 more
- Ppp1r35: (TS11, knock-in reporter) PMID:32628936
- Prdm6: (TS11, RNA in situ) PMID:17662997
- Prickle1: (TS11, RNA in situ) PMID:17937400; (TS11, RNA in situ) PMID:14516664; 1 more
- Prickle2: (TS12, RNA in situ) PMID:17937400
- Prmt1: (TS11, knock-in reporter) PMID:10848611; (TS13, knock-in reporter) PMID:10848611
- Prox1: (TS12, knock-in reporter) PMID:12351178; (TS13, knock-in reporter) PMID:12351178
- Prrx2: (TS11, RNA in situ) PMID:7683282
- Prtg: (TS12, RNA in situ) PMID:16881056
- Ptch1: (TS12, knock-in reporter) PMID:12835403
- Ptk7: (TS13, RNA in situ) PMID:17908931; (TS10, RNA in situ) PMID:15019986; 1 more
- Ptma: (TS09, RNA in situ) PMID:7851522
- Ptprv: (TS11, RNA in situ) PMID:8951793
- Rangap1: (TS11, RNA in situ) PMID:8314081
- Rara: (TS12, RNA in situ) PMID:1849812
- Rarg: (TS12, RNA in situ) PMID:1849812
- Rbp1: (TS13, RNA in situ) PMID:1849812; (TS11, RNA in situ) PMID:1849812; 1 more
- Rfx2 (regulatory factor X, 2 (influences HLA class II expression)): (TS10, knock-in reporter) PMID:26248850
- Ripk3: (TS11, RNA in situ) PMID:18973680
- Ror2: (TS13, RNA in situ) PMID:11429290; (TS11, RNA in situ) PMID:11429290
- Rspo3: (TS14, RNA in situ) PMID:17035101; (TS11, RNA in situ) PMID:18973680; 2 more
- Runx1: (TS12, knock-in reporter) PMID:23639725
- Sall1 (spalt like transcription factor 1): (TS11, RNA in situ) PMID:11231076
- Sall3 (spalt like transcription factor 3): (TS11, RNA in situ) PMID:8798152; (TS11, RNA in situ) PMID:11231076; 1 more
- Sall4: (TS13, RNA in situ) PMID:17908931; (TS13, RNA in situ) PMID:12826753
- Sdc1: (TS13, immunohistochemistry) PMID:1765004; (TS10, immunohistochemistry) PMID:1765004; 1 more
- Sfrp2: (TS13, RNA in situ) PMID:9853965
- Sgk1: (TS10, RNA in situ) PMID:14613977; (TS11, RNA in situ) PMID:14613977
- Shh: (TS13, RNA in situ) PMID:9545534; (TS12, immunohistochemistry) PMID:12835403; 5 more
- Smad1: (TS09, RNA in situ) PMID:11566864; (TS11, RNA in situ) PMID:11566864
- Smad2: (TS11, RT-PCR) PMID:10030593
- Smad4 (SMAD family member 4): (TS11, RT-PCR) PMID:10030593
- Smad9: (TS11, RNA in situ) PMID:11566864
- Smarca4: (TS11, immunohistochemistry) PMID:27185875
- Smoc1: (TS13, RNA in situ) PMID:18973680
- Snai1: (TS11, immunohistochemistry) PMID:28839193; (TS11, RNA in situ) PMID:8026341; 13 more
- Sod1: (TS13, RNA in situ) PMID:17786570
- Sod3: (TS13, RNA in situ) PMID:21156216
- Sox11 (SRY (sex determining region Y)-box 11): (TS13, RNA in situ) PMID:9337129
- Sox2: (TS13, RNA in situ) PMID:25922526; (TS11, western) PMID:26269429; 6 more
- Sox3: (TS12, RNA in situ) PMID:10446282
- Sp5: (TS10, RNA in situ) PMID:11071760; (TS13, RNA in situ) PMID:11231070; 9 more
- Sp8: (TS13, RNA in situ) PMID:24475213; (TS11, RNA in situ) PMID:24475213
- Spry1: (TS12, RNA in situ) PMID:10498682
- Spry2 (sprouty RTK signaling antagonist 2): (TS09, RNA in situ) PMID:11960706; (TS12, RNA in situ) PMID:10498682; 4 more
- Spry4: (TS11, RNA in situ) PMID:29964027; (TS11, RNA in situ) PMID:10498682; 5 more
- Stat3: (TS09, immunohistochemistry) PMID:19073166
- T: (TS11, western) PMID:26269429; (TS13, immunohistochemistry) PMID:30201686; 168 more
- Tbx6: (TS10, RNA in situ) PMID:8954725; (TS10, RNA in situ) PMID:22546692; 18 more
- Tcf7l1: (TS11, immunohistochemistry) PMID:14668413; (TS11, RNA in situ) PMID:9488439
- Tes: (TS11, knock-in reporter) PMID:17937400; (TS11, RNA in situ) PMID:14516664; 1 more
- Tgfbr1: (TS11, RT-PCR) PMID:10030593
- Tgif1: (TS10, RNA in situ) PMID:16284942
- Tle3: (TS12, RNA in situ) PMID:8989517
- Tlr2: (TS11, immunohistochemistry) PMID:31729371
- Tlx2: (TS12, RNA in situ) PMID:9550720; (TS10, RNA in situ) PMID:9550720; 3 more
- Tmed2: (TS11, RNA in situ) PMID:20178780; (TS14, RNA in situ) PMID:20178780
- Tmsb4x: (TS11, RNA in situ) PMID:18973680
- Trim28: (TS11, RNA in situ) PMID:14613977
- Ttll6: (TS12, RNA in situ) PMID:14613977
- Twist1: (TS12, RNA in situ) PMID:7547472; (TS10, RNA in situ) PMID:7547472; 1 more
- Use1: (TS13, RNA in situ) PMID:16939003; (TS09, RNA in situ) PMID:16939003
- Usp3: (TS10, RNA in situ) PMID:14613977
- Wnt2b: (TS09, RNA in situ) PMID:15880404; (TS10, RNA in situ) PMID:9545553; 1 more
- Wnt3: (TS10, RNA in situ) PMID:10431240; (TS09, RNA in situ) PMID:10431240; 6 more
- Wnt3a (WNT family member 3A): (TS14, RNA in situ) PMID:10677508; (TS11, RNA in situ) PMID:7915533; 16 more
- Wnt5a: (TS11, RNA in situ) PMID:10021340
- Wnt8a: (TS12, RNA in situ) PMID:17127040; (TS10, RNA in situ) PMID:8887323; 2 more
- Zeb1: (TS12, knock-in reporter) PMID:16598713; (TS11, knock-in reporter) PMID:16598713
- Zfp40: (TS11, RNA in situ) PMID:8432396
- Zfp703: (TS13, RNA in situ) PMID:27090637; (TS10, RNA in situ) PMID:27090637; 2 more
- Zic2: (TS10, RNA in situ) PMID:15261827; (TS12, RNA in situ) PMID:15261827; 2 more
- Zic3: (TS10, immunohistochemistry) PMID:17490632; (TS12, RNA in situ) PMID:39912332; 5 more
- Zmiz2: (TS11, RNA in situ) PMID:18053775

Further genes annotated to more specific terms (106):
Dynll1, Popdc2, Cited2, Dnah6, Nek8, Tubg2, Hdc, Lztr1, Tctn1, Tjp1, Cfap126, Mxi1, Ccdc39, Kif3b, Cfap299, Wnt11, Cfap206, Mns1, Nog, Mlf1, Mmp15, Ppp1r1a, Tmem176b, Rec8, Cirop,
Dnaaf1, Spi1, Arl6, Kbtbd4, 1700012B09Rik, Ahnak, Nin, Mtf2, Odad3, Ablim1, Kif3a, Upk3a, Foxj1, Tgm2, Dynll2, Dnai3, Mnx1, Acvr1, Ndrg1, Scara3, Slc39a8, Plet1, Daw1, Cep164, Odad4,
Dync2li1, Aurka, H1f0, Cer1, Foxd4, Dmgdh, Tmem176a, Tubg1, Cfap157, Atp9a, Igfbp5, Mgrn1, Ift88, Tmem107, Krt19, Defa-rs2, Cfap144, Gstm5, Smim22, Ccdc40, Sparcl1, Sel1l3, Dnal1, Gsn, Calca,
Ttll3, Bicc1, Lypd6b, Dnaaf2, Pierce1, Furin, D230030E09Rik, Vtn, Josd2, Prnp, Cep135, Slit2, Arl13b, Enkur, Dnah11, Pierce2, Cyb561, Smim14, Syne1, Cfap161, Odad2, 1700024G13Rik, Cdo1, Sox9, Flrt3,
Pkd1l1, Ift57, Cimap3, Pkd2, Ift38, H1f10
